Kinase: MAP3K7 (mitogen-activated protein kinase kinase kinase 7)
Species: Homo sapiens
Database: KEA3, mentha library
Content: binding partners from mentha

Interacting proteins (178):
AARSD1 ACTG1 AKTIP ARRB2 ATM BBS10 BCL10 BST2 CAD CALM3 CARD11 CARD8 CCDC102B CDC37 CHUK CLTC CNTN2 COPS5 CRBN CYLD DAAM1 DARS1 DAZAP2 DDX5 DNAJA1
DR1 DYNC2I2 ECSIT EDARADD EGLN3 EIF2AK2 ELP1 EMILIN1 ENO1 EPRS1 ERC1 EZH2 EZR FBXW5 FKBP5 FLNA FYB1 H4C16 HCFC1 HGS HIF1AN HIPK2 HSP90AA1 HSP90AB1 HSPA1A
HSPA1L HSPA5 HSPA8 HSPA9 HSPB1 HSPBP1 IARS1 IKBKB IKBKG IL17RA IL17RC IL17RD IRAK1 ITCH KAT2A KERA MAGED1 MALT1 MAP2K4 MAP2K6 MAP2K7 MAP3K14 MAP3K3 MAP3K5 MAP3K7
MAP4K1 MAPK6 MAPK8 MAPK8IP1 MAVS MCM2 MIB2 MUL1 MYC NAIP NDFIP1 NDUFS6 NFKBIA NLK NOD2 NUDT21 PCDH20 PDPK1 PELI3 PINK1 POLE4 PPM1B PPM1L PPP2CA PPP2R1A
PPP5C PPP6C PRKAA1 PRKAB1 PRKCQ PRMT2 PSMC3 RACK1 RBCK1 RBM7 RBX1 RELA RIPK1 RIPK2 RNF19A RNF4 ROR2 RPLP0P6 RPS3 RUVBL1 RUVBL2 SASH1 SCRN1 SGF29 SIK1
SIK3 SIVA1 SKIL SLC9A1 SMAD3 SMAD6 SMAD7 SOCS3 STAT3 STRADB STUB1 SYK SYNC TAB1 TAB2 TAB3 TADA3 TAOK1 TAOK2 TBL1Y TGFBR1 TGFBR2 TH THBS3 TIRAP
TLR3 TNF TNFRSF11A TNFRSF1A TOMM20 TRAF2 TRAF3 TRAF3IP2 TRAF4 TRAF5 TRAF6 TRAIP TRIM5 TRIM8 TUBA3D TUBB TUBB2B TUBB4A UBC USP18 USP2 USP4 VRK2 XIAP YEATS2
YWHAE ZNF593 ZNF746
